Organism: Xenopus tropicalis
Source: Alliance of Genome Resources disease annotations
Evidence codes: IEA electronic annotation

Associated genes (1):
- tulp1 (TUB like protein 1): implicated via orthology, IEA based on TULP1 (Hsa), Tulp1 (Mmu)

Disease: retinitis pigmentosa 14
A retinitis pigmentosa that has material basis in mutation in the TULP1 gene on chromosome 6p21.
Identifier: DOID:0110381
Synonyms: retinitis pigmentosa, juvenile, TULP1-related; RP14
Parent terms: is a autosomal recessive disease; is a retinitis pigmentosa
